# pinna surface epithelium

Organism: Mus musculus
Source: Alliance of Genome Resources curated wild-type expression
Aspect: anatomical structure

Genes expressed here (6):
- Dct (dopachrome tautomerase): (TS21, RNA in situ) PMID:7619726
- Dusp6 (dual specificity phosphatase 6): (TS22, RNA in situ) PMID:18058922
- Dusp9 (dual specificity phosphatase 9): (TS22, RNA in situ) PMID:18058922
- Fat1 (FAT atypical cadherin 1): (TS22, RNA in situ) PMID:10741417
- Kit (Kit proto-oncogene receptor tyrosine kinase): (TS21, immunohistochemistry) PMID:7521281
- Tlx1 (T cell leukemia, homeobox 1): (TS20, RNA in situ)

Identifier: EMAPA:17592
Parent terms: is a outer ear epithelium; part of pinna
